# PMC6547541-13059 2019 1713 MOESM2 ESM.xlsx-Eig DN-Unnamed 48

Organism: Homo sapiens
Source: Enrichr library Rummagene signatures
Set type: gene sets mined from supplementary tables of open-access papers
Resource: https://rummagene.com/

Labelled down (70):
- ITPKA (inositol-trisphosphate 3-kinase A)
- KLF4 (KLF transcription factor 4)
- KLF6 (KLF transcription factor 6)
- LRRK1 (leucine rich repeat kinase 1)
- LYPD6B (LY6/PLAUR domain containing 6B)
- MET (MET proto-oncogene, receptor tyrosine kinase)
- MICA (MHC class I polypeptide-related sequence A)
- MICB (MHC class I polypeptide-related sequence B)
- MMP14 (matrix metallopeptidase 14)
- MYO1C (myosin IC)
- NFATC1 (nuclear factor of activated T cells 1)
- NFE2L3 (NFE2 like bZIP transcription factor 3)
- NFKB2 (nuclear factor kappa B subunit 2)
- NPAS2 (neuronal PAS domain protein 2)
- OASL (2'-5'-oligoadenylate synthetase like)
- ONECUT1 (one cut homeobox 1)
- ORAI1 (ORAI calcium release-activated calcium modulator 1)
- OTC (ornithine transcarbamylase)
- OVOL1 (ovo like transcriptional repressor 1)
- PACS1 (phosphofurin acidic cluster sorting protein 1)
- PALM3 (paralemmin 3)
- PLA2G1B (phospholipase A2 group IB)
- POLR2H (RNA polymerase II, I and III subunit H)
- PPARD (peroxisome proliferator activated receptor delta)
- PPM1J (protein phosphatase, Mg2+/Mn2+ dependent 1J)
- PRDM16 (PR/SET domain 16)
- PROX1 (prospero homeobox 1)
- PSMB10 (proteasome 20S subunit beta 10)
- PSTPIP2 (proline-serine-threonine phosphatase interacting protein 2)
- PTPN14 (protein tyrosine phosphatase non-receptor type 14)
- RAF1 (Raf-1 proto-oncogene, serine/threonine kinase)
- RBM38 (RNA binding motif protein 38)
- RELB (RELB proto-oncogene, NF-kB subunit)
- RIMS3 (regulating synaptic membrane exocytosis 3)
- RIPK3 (receptor interacting serine/threonine kinase 3)
- RNASE1 (ribonuclease A family member 1, pancreatic)
- RNF144B (ring finger protein 144B)
- SECTM1 (secreted and transmembrane 1)
- SEMA4G (semaphorin 4G)
- SERPINA3 (serpin family A member 3)
- SH2D4A (SH2 domain containing 4A)
- SLC19A1 (solute carrier family 19 member 1)
- SLC22A10 (solute carrier family 22 member 10 (gene/pseudogene))
- SLC22A25 (solute carrier family 22 member 25)
- SLC22A9 (solute carrier family 22 member 9)
- SMAD1 (SMAD family member 1)
- SMO (smoothened, frizzled class receptor)
- SP100 (SP100 nuclear body protein)
- SPRY1 (sprouty RTK signaling antagonist 1)
- SPTBN5 (spectrin beta, non-erythrocytic 5)
- SRPK1 (SRSF protein kinase 1)
- TBC1D16 (TBC1 domain family member 16)
- TCF3 (transcription factor 3)
- TCIRG1 (T cell immune regulator 1, ATPase H+ transporting V0 subunit a3)
- TLR3 (toll like receptor 3)
- TMEM97 (transmembrane protein 97)
- TNFRSF10A (TNF receptor superfamily member 10a)
- TNFRSF10B (TNF receptor superfamily member 10b)
- TNFRSF10C (TNF receptor superfamily member 10c)
- TNFRSF10D (TNF receptor superfamily member 10d)
- TRAF4 (TNF receptor associated factor 4)
- TST (thiosulfate sulfurtransferase)
- UBD (ubiquitin like modifier D)
- UGT1A6 (UDP glucuronosyltransferase family 1 member A6)
- WWC1 (WW and C2 domain containing 1)
- YAP1 (Yes1 associated transcriptional regulator)
- ZBTB16 (zinc finger and BTB domain containing 16)
- ZBTB7B (zinc finger and BTB domain containing 7B)
- ZMIZ2 (zinc finger MIZ-type containing 2)
- ZYX (zyxin)

Study: PMC6547541
